Gene set: transport across blood-brain barrier
Species: Homo sapiens
Database: Harmonizome dataset GO Biological Process Annotations 2023
Link: http://amigo.geneontology.org/amigo/term/GO_0150104
Set type: biological process
Association: gene-biological process associations from curated gene annotations
Measurement: association by literature curation

Genes (86):
- FABP5 (fatty acid binding protein 5)
- LRP3 (LDL receptor related protein 3)
- LEPR (leptin receptor)
- SLC1A2 (solute carrier family 1 member 2)
- SLC8A2 (solute carrier family 8 member A2)
- SLC29A1 (solute carrier family 29 member 1 (Augustine blood group))
- SLC1A5 (solute carrier family 1 member 5)
- SLC13A3 (solute carrier family 13 member 3)
- SLC28A2 (solute carrier family 28 member 2)
- SLC38A1 (solute carrier family 38 member 1)
- SLC4A4 (solute carrier family 4 member 4)
- INSR (insulin receptor)
- SLCO1C1 (solute carrier organic anion transporter family member 1C1)
- SLC27A4 (solute carrier family 27 member 4)
- SLC1A1 (solute carrier family 1 member 1)
- SLC19A1 (solute carrier family 19 member 1)
- SLC5A5 (solute carrier family 5 member 5)
- SLC2A3 (solute carrier family 2 member 3)
- SLC6A13 (solute carrier family 6 member 13)
- SLC7A3 (solute carrier family 7 member 3)
- SLC12A2 (solute carrier family 12 member 2)
- ABCG2 (ATP binding cassette subfamily G member 2 (JR blood group))
- MFSD2A (MFSD2 lysolipid transporter A, lysophospholipid)
- SLC5A6 (solute carrier family 5 member 6)
- ATP1A2 (ATPase Na+/K+ transporting subunit alpha 2)
- SLC7A2 (solute carrier family 7 member 2)
- TFRC (transferrin receptor)
- SLC38A3 (solute carrier family 38 member 3)
- SLC7A1 (solute carrier family 7 member 1)
- SLC7A8 (solute carrier family 7 member 8)
- SLC15A2 (solute carrier family 15 member 2)
- SLC22A2 (solute carrier family 22 member 2)
- SLC2A1 (solute carrier family 2 member 1)
- SLC16A7 (solute carrier family 16 member 7)
- SLC4A3 (solute carrier family 4 member 3)
- SLC16A1 (solute carrier family 16 member 1)
- ABCC4 (ATP binding cassette subfamily C member 4 (PEL blood group))
- SLC1A4 (solute carrier family 1 member 4)
- SLC2A4 (solute carrier family 2 member 4)
- CD36 (CD36 molecule (CD36 blood group))
- ATP1B2 (ATPase Na+/K+ transporting subunit beta 2)
- ABCC2 (ATP binding cassette subfamily C member 2)
- SLC27A1 (solute carrier family 27 member 1)
- SLC4A8 (solute carrier family 4 member 8)
- AVPR1A (arginine vasopressin receptor 1A)
- SLC1A3 (solute carrier family 1 member 3)
- AGER (advanced glycosylation end-product specific receptor)
- SLC6A20 (solute carrier family 6 member 20)
- SLCO2B1 (solute carrier organic anion transporter family member 2B1)
- SLC7A5 (solute carrier family 7 member 5)
- NHERF1 (NHERF family PDZ scaffold protein 1)
- KCNJ8 (potassium inwardly rectifying channel subfamily J member 8)
- ATP8A1 (ATPase phospholipid transporting 8A1)
- SLC22A3 (solute carrier family 22 member 3)
- SLC2A13 (solute carrier family 2 member 13)
- ABCC1 (ATP binding cassette subfamily C member 1 (ABCC1 blood group))
- SLC5A3 (solute carrier family 5 member 3)
- ABCC5 (ATP binding cassette subfamily C member 5)
- ATP2A3 (ATPase sarcoplasmic/endoplasmic reticulum Ca2+ transporting 3)
- SLC38A5 (solute carrier family 38 member 5)
- SLC6A17 (solute carrier family 6 member 17)
- ABCA2 (ATP binding cassette subfamily A member 2)
- SLCO3A1 (solute carrier organic anion transporter family member 3A1)
- ATP2B4 (ATPase plasma membrane Ca2+ transporting 4)
- AVPR1B (arginine vasopressin receptor 1B)
- SLC44A1 (solute carrier family 44 member 1)
- SLC29A2 (solute carrier family 29 member 2)
- SLC6A6 (solute carrier family 6 member 6)
- SLC16A12 (solute carrier family 16 member 12)
- ATP1A4 (ATPase Na+/K+ transporting subunit alpha 4)
- SLC29A4 (solute carrier family 29 member 4)
- SLC38A2 (solute carrier family 38 member 2)
- SLC24A3 (solute carrier family 24 member 3)
- SLC22A5 (solute carrier family 22 member 5)
- SLC6A1 (solute carrier family 6 member 1)
- ABCC9 (ATP binding cassette subfamily C member 9)
- SLC5A1 (solute carrier family 5 member 1)
- SLC16A2 (solute carrier family 16 member 2)
- SLC22A8 (solute carrier family 22 member 8)
- LRP1 (LDL receptor related protein 1)
- SLC6A9 (solute carrier family 6 member 9)
- ABCC3 (ATP binding cassette subfamily C member 3)
- ABCB1 (ATP binding cassette subfamily B member 1)
- SLC22A1 (solute carrier family 22 member 1)
- SLC2A10 (solute carrier family 2 member 10)
- LRP2 (LDL receptor related protein 2)
